advanced circadian phase
Mus musculus (genes given as human orthologs), Harmonizome dataset MPO Gene-Phenotype Associations

increase in the phase relationship between a temporal synchronizing event (such as light cycle) and a phase reference point of an animal (such as activity onset) (Mammalian Phenotype Ontology, MP_0002564)

Link: http://www.informatics.jax.org/searches/Phat.cgi?id=MP:0002564
Set type: phenotype
Association: gene-phenotype associations from phenotyping studies of knockout mice
Measurement: association by various assays depending on phenotype

Genes (7):
ID2, NR1D1, CLOCK, RASD1, SYT10, PER2, MTNR1A
